microRNA set: RP11-498C9.12
Species: Homo sapiens
Database: miEAA, NPInter mature

microRNAs (4):
hsa-miR-532-3p, hsa-miR-758-3p, hsa-miR-346, hsa-miR-486-3p
